ACVR2B (activin A receptor type 2B)
Homo sapiens, KEA3, PIPs library

Content: binding partners predicted by PIPs

Interacting proteins (6):
INHBA BMPR1B INHBB ACVR1C ACVR1 ACVR2A
